Gene list: intermediate stratum of r8BI
Species: Mus musculus
Database: Enrichr library Allen Brain Atlas
Set type: genes expressed above or below the brain average in a brain structure
Resource: http://www.brain-map.org/

Up-regulated or higher (301):
Nek3, Gemin5, Or10v1, Wnt4, Zp2, Zfp786, Eras, Traf5, Ghr, Mc3r, Zdhhc21, Sncg, Gsx2, Taar2, Eif5, Jkamp, Etv3, Rpusd4, Elmod3, C6ORF118, Pou4f1, Dpep3, Poc1b, Gtf3a, Sycp3,
Slc39a9, Il10ra, C16ORF58, UTP14C, Mad1l1, Tbata, Cabp4, Slc33a2, Kremen2, Greb1l, Lin9, Ndufaf1, Pde4b, Tbx21, Spn, Gbp2, St8sia4, H3c8, Popdc2, Helz, Znrd2, Slco2a1, Cnih3, Fbxo17, Fbxl13,
Gramd2b, Hoga1, Map4k5, Scn9a, Alx1, Tgif1, Gabrg1, Prpf40b, Tnnt2, Ppp1r3a, C21ORF91, Aldh1a3, C4ORF19, Bdkrb2, Slc23a3, Gab1, Crh, C1ORF68, Entrep1, Agr2, Mtr, Selenov, Tmem192, Trip13, Elf4,
Mbd3l1, Wnt2b, Dut, Mtap, Ptcra, C16ORF62, Spaca7, Syce2, Apol6, Top2a, Cndp1, Tmem169, Slc16a10, Kat5, C16ORF78, Fam170a, Phldb2, Bpifa3, Gjd2, Os9, Pspn, Eif4ebp3, Vrtn, Msh6, Plac8,
Dcun1d1, Il6ra, Tie1, Hmx1, Tshb, Hpx, Ift74, Or13a1, Casp8ap2, Olig3, Colec11, Abtb2, Btbd6, Cenpk, Pcsk4, Patl2, Nmrk1, Ptprt, Parvb, Cdca4, Dennd2c, Spopl, Il12rb1, Chm, Ifngr1,
Klhl15, Mrpl30, Polr3a, Mrpl33, Col22a1, She, C2ORF42, Pex11b, Spata7, Rspo3, Axin1, Trpv1, Gbe1, Adm, Pla1a, Rasgrp3, Spsb1, Ptpn18, Abhd10, Syt8, Papss2, Irgm1, Rcl1, Dcdc5, Etaa1,
Asb11, Tiparp, Klhl25, Ttc34, Thumpd2, Gprin2, Uck1, Prss42, Nrg3, Mtor, Lrrc8a, Lrriq4, Emd, Tmc4, Jmjd8, Pstpip2, Pik3r3, Traf7, Engase, Myc, Acaca, C10ORF2, Ppfibp2, C1qtnf6, Iho1,
Tada2b, Rtl3, Cldnd2, Arl5b, Jak3, Nus1, Prodh2, Saxo1, Lman1l, Eif3f, Klf1, Ccdc34, Fam111a, Tyr, Mospd3, Slc22a13, Dctd, Rnf222, Mcm3, Spint4, Gba1, Npvf, Ccdc66, Derl3, Fam170b,
Rbbp5, ZNF665, Stx17, Tead4, Mast4, Cd109, Rgn, Slc10a5, Cimap1a, Reg3g, Bcar1, Wnt3, Bivm, ZNF408, Vegfb, Ndufaf2, Lvrn, Fbxl21, Itgae, Hectd3, Fastkd2, Kcp, Ocm, Krt35, Gjb3,
Rtl5, Hmgb4, Fmn1, Tas2r138, Fcf1, Pmel, Lrrc10, Ccdc110, Bhmt2, Cd5, Galnt1, Phkg1, Nfe2l2, Adamts10, Mindy1, Nodal, Pde8a, Agpat2, Hoxd10, Pkd1l2, Xpnpep2, Mki67, Apoa5, Asb2, Cops9,
Mr1, Ino80d, Lrrc15, Rnf183, Ano2, Sprr1a, Hilpda, Or2c1, Dmrta1, Dis3l, Wdr81, Awat1, Cdkn2b, Aurkb, Armcx5, Fggy, Fam174a, Trpm1, Tmed5, Ddr1, Thada, Gimap8, Ankrd61, Krt4, Adam19,
Zbtb6, Plk3, Aif1, Dsg2, Rem1, Msgn1, Tfpi, Ctsw, Dus4l, Hspa12b, Ly6g6d, Qprt, Slc35h1, Cd80, Dpysl4, Dmbt1, Cabyr, Plekha8, Ddx11, Setbp1, Lig1, KIAA0391, Prss35, Tex28, Mcm9,
Pou4f3

Down-regulated or lower (300):
Abhd13, Acr, Agbl5, Agpat1, Ahsa1, Alas1, Aldh3a2, Alk, Amotl2, Amz2, Angel1, Ankrd7, Apoh, Apold1, Areg, Asrgl1, Atf7ip, Atg13, B2m, Banp, Bcar3, Bcl2l14, Bcl9, Bhmt, Bicdl2,
Blk, Btbd2, C10ORF90, C11ORF30, C11ORF68, C16ORF91, C19ORF70, C1ORF54, C1qa, C2ORF80, C6ORF201, C7ORF25, C9ORF152, Cabp5, Capg, Cavin3, Cbfa2t3, Ccdc7a, Ccnd2, Ccnl2, Cd38, Cd47, Cdc42se1, Cdx1, Cenpe,
Chrdl1, Chrna10, Chrne, Cilk1, Cirbp, Cnfn, Copb1, Cpa2, Cpt1b, Cry1, Cspg4, Cstf3, Ctps2, Dcaf12, Dchs1, Dclre1a, Dctn5, Derl1, Dhrs11, Dhrs7b, Dnaaf4, Dnai4, Dnajc28, Dnase1l3, Dscc1,
Ednrb, Egfr, Eif4ebp1, Ell, Elmo2, Emilin1, Epyc, Ereg, Erlec1, Errfi1, Esam, Esco1, Etv4, Exosc10, Eya3, FAHD2B, Fam133b, Fam20a, Fam20b, Fam32a, Fam81a, Fbxo4, Flcn, Fmo2, Gata5,
Gimap6, Gkn1, Glb1l2, Gpx8, Grk4, Gsg1, Gtf2a1, Gtf2a1l, Hacl1, Hey2, Hmg20a, Hnrnph3, Hs2st1, Hsd17b4, Hsf5, Hvcn1, Icam5, Iffo2, Ifit1, Ifit1bl2, Ifrd1, Ifrd2, Itgb7, Kcnf1, Kcnip3,
Kcnk16, Kcnk4, Kctd13, Kdelr1, Kif2b, Kirrel3, Klf2, Lama5, Large2, Lcn8, Ldb2, Lenep, Lipf, LOC100505767, Loxl1, Lrrc40, Lrrtm1, Lyl1, Macroh2a1, Maff, Med13l, Med25, Med6, Metap2, Mettl25b,
Mfng, Mif4gd, Mmrn1, Mospd2, Mpv17l2, Mrps16, Mrps17, Mtfr1, Mtmr4, Mynn, Myo3a, Myog, Myt1l, Naa35, Nagpa, Ncoa1, Nedd4l, Ngef, Nme6, Nnat, Nop2, Npepps, Nr2f2, Nt5dc2, Nup50,
Nup88, Nusap1, Olfml3, Opn4, Osbp2, Osbpl2, Otud6a, Oxgr1, Oxnad1, Pank3, Parp2, Pbld1, Pcdha7, Pcdhga8, Pcdhgb5, Pdx1, Pdzd4, Pdzrn4, Per2, Pgls, Pigyl, Pik3r6, Piwil2, Plagl1, Plek2,
Plekhb1, Pogk, Pola2, Polr3f, Pou1f1, Pou2f2, Prdm16, Prnd, Prpf19, Prr11, Psmc3ip, Ptprz1, Rbbp7, Rbm8a, Rbp3, Rcn3, Rfx4, Rhbdd1, Rmi1, Rnf141, Rnf5, Rnf8, Rpl37, Rrs1, Sdhc,
Sec61a1, Sesn2, Sh3rf2, Siglecl1, Sike1, Six5, Slc10a2, Slc17a9, Slc1a3, Slc27a1, Slc30a1, Slc37a3, Slc46a3, Slc6a1, Smpdl3b, Snx18, Sobp, Sowahd, Sox18, Sqor, St6gal1, Stk16, Stt3b, Stx3, Svbp,
Sys1, Tab2, Tbc1d10a, Tbc1d13, Tecpr1, Tecrl, Tent5b, Tia1, Tjp2, Tlx1, Tmem174, Tmem245, Tmprss11e, Trappc9, Trem2, Trim17, Trim40, Trpa1, Tspan15, Ttc23l, Txnl4a, Uaca, Ubl7, Uggt2, Ugt1a1,
Unc13b, Unc45a, Uqcrc2, Usp26, Usp4, Usp51, Utp23, Vopp1, Vps45, Wasf2, Wdr83, Whr1, Wipi1, Wnt3a, Wtip, Xrcc2, Zbtb8a, Zdhhc6, Zdhhc7, Zfp426, Zfp629, ZNF184, ZNF416, ZNF644, ZNF7
